Organism: Gallus gallus
Source: Gene Ontology annotations
Aspect: biological process
Evidence codes: IBA biological aspect of ancestor

Genes annotated directly (1):
- TRPA1 (transient receptor potential cation channel subfamily A member 1): involved in, IBA

GO term: detection of chemical stimulus involved in sensory perception of pain
The series of events involved in the perception of pain in which a chemical stimulus is received and converted into a molecular signal.
Identifier: GO:0050968
Synonyms: perception of pain, detection of chemical stimulus; perception of pain, sensory detection of chemical stimulus; perception of pain, sensory transduction of chemical stimulus; sensory detection of chemical stimulus during perception of pain; sensory transduction of chemical stimulus during perception of pain
Parent terms: is a detection of chemical stimulus involved in sensory perception; part of sensory perception of pain
